Organism: Mus musculus
Source: miEAA, GO Annotations indirect mature

microRNAs (18):
mmu-miR-106a-5p, mmu-miR-1195, mmu-miR-1199-5p, mmu-miR-139-5p, mmu-miR-17-5p, mmu-miR-20a-5p, mmu-miR-3082-5p, mmu-miR-3089-5p, mmu-miR-3473c, mmu-miR-363-5p, mmu-miR-5135, mmu-miR-665-3p, mmu-miR-759, mmu-miR-804, mmu-miR-876-5p, mmu-miR-883a-3p, mmu-miR-883b-3p, mmu-miR-93-5p

microRNA set: protein targeting to vacuole involved in autophagy (GO:0071211)
